# GRK5 (G protein-coupled receptor kinase 5)

Organism: Homo sapiens
Source: KEA3, NetworKIN library
Content: substrates predicted by NetworKIN

Predicted substrates (33):
ADRB2, HPCA, CCR7, BCL2, GNAQ, TLR4, AVPR1A, BDKRB2, DNM2, CCR1, ARRB2, ARRB1, CXCR2, SNCA, SNCG, ADRB1, RHO, ADCY2, CCR5, F2R, AVPR2, GRK5, PPP1R9B, RAB4A, AGTR1,
PLEK, CAV1, CCR10, LTB4R, CHRM2, PRKAR2A, GNA15, LRP6
